Organism: Xenopus tropicalis
Source: Alliance of Genome Resources disease annotations
Evidence codes: IEA electronic annotation

Associated genes (1):
- irf8 (interferon regulatory factor 8): implicated via orthology, IEA based on IRF8 (Hsa)

Disease: immunodeficiency 32A
A dendritic cell deficiency characterized by marked loss of CD11C-positive/CD1C dendritic cells and increased susceptibility to mycobacterial infections that has material basis in heterozygous mutation in the IRF8 gene on chromosome 16q24.1.
Identifier: DOID:0111986
Synonyms: CD11C-POSITIVE/CD1C-POSITIVE DENDRITIC CELL DEFICIENCY, AUTOSOMAL DOMINANT; IMD32A; IMMUNODEFICIENCY 32A, MYCOBACTERIOSIS, AUTOSOMAL DOMINANT; IRF8 deficiency, autosomal dominant; Mendelian susceptibility to mycobacterial diseases due to partial interferon regulatory factor 8 deficiency; Mendelian susceptibility to mycobacterial diseases due to partial IRF8 deficiency
Parent terms: is a autosomal dominant disease; is a dendritic cell deficiency
